Organism: Homo sapiens
Source: Harmonizome dataset TISSUES Experimental Tissue Protein Expression Evidence Scores
Set type: tissue
Association: protein-tissue associations by integrating evidence from experimental studies
Measurement: association by data aggregation

Genes (109):
TMSB4XP8, TMSB4X, SERPINE2, RTN4, PGAM4, PTX3, RPL39, RPS15A, NPM1, RPL41, LDHA, RPL36A, EEF2, SERPINE1, CCL2, RPL34, RPL32, RPL30, POSTN, TGFBI, RPL27A, PGAM1, EML6, RPLP1, RPLP0,
NUP210L, CCN2, RPS13, RPS11, RPS16, HSPA8, RPS7, RPS6, RPS5, RPS9, RPS8, RPL28, RPL24, RPL27, RPL23, COL3A1, HSPA5, RPS27A, RPS15, RPS19, RPS18, SNX22, VIM, COL1A1, RPS26P6,
RPL17, RPL11, PLEKHA7, SRPX, TPT1, CALM2, RPS28, RPS29, SNX32, CKAP4, OAZ1, RPL8, RPL9, RPL6, RPL4, RPL5, RACK1, RPS23, RPS25, RPS24, ENO1, RPL17P9, RPL18A, MGP, TIMP1,
TUBA1A, YBX1, UBA52, COL1A2, RPL37A, RPS26, FTH1, S100A11, RHOA, RBFOX2, RPL37, P4HB, MYL6, LGALS1, FN1, EIF1, RPS3A, KIF23, CD63, SPARC, EFEMP1, ANXA5, S100A10, B2M, IGFBP7,
H2AZ1, TMSB10, MYL12A, MMP1, FSTL1, UBB, UBC, ANXA1, MYL6B

Set: plant form
